Compound: ADAM8-IN-1
Species: Homo sapiens
Database: Probes & Drugs

Targets (7):
- ADAM10 (ADAM metallopeptidase domain 10): cellular pActivity 5.0
- ADAM17 (ADAM metallopeptidase domain 17): biochemical pActivity 7.62
- ADAM8 (ADAM metallopeptidase domain 8): biochemical pActivity 7.14; cellular pActivity 6.46
- MMP12 (matrix metallopeptidase 12): biochemical pActivity 7.39
- MMP14 (matrix metallopeptidase 14): biochemical pActivity 4.3
- MMP2 (matrix metallopeptidase 2): cellular pActivity 5.52
- MMP9 (matrix metallopeptidase 9): cellular pActivity 5.06
